Organism: Homo sapiens
Source: ChEA3 tissue library, brain
Content: genes co-expressed with the factor in samples of this tissue

Co-expressed genes (300):
CDK5RAP3, RP11-1037D22.1, SNRNP200, RP11-735A19.3, HMGB1P23, RPA2P2, PHKG2, SLC25A1P5, CTD-3187F8.7, ALOX12P1, RP11-674E16.1, BCAP31, SSX6P, RP5-905H7.10, NRF1, RBBP4, FCER2, TUBG2, PFKFB4, COL6A6, ARHGEF38, KIAA0825, AC021876.4, CTD-3035D6.1, MARK2P11,
EIF3I, RP11-656G20.1, PRELID3B, TTI1, TNRC18P3, MTCO3P11, UBE2Q2P6, SMO, RPL31P52, AIMP1P1, CCDC77, NCOA3, TIFA, DCTN5, XYLT2, ZBTB10, LAMB2, ACAD10, DOCK11, RNF222, SLC22A11, RPL7P32, SDK1, AC104534.3, NAB2,
SLC25A51P3, ACVR2B, RPL36AP10, SMAP1, VOPP1, PJVK, FAAP100, ANKS3, MIB1, XKR5, LBHD1, FPR3, RP11-261B23.2, SVIL2P, RP4-687K1.2, PDE3B, AACS, SLC16A6P1, E2F2, STX8P1, ZNF462, LRRN1, FNBP1L, RAMACL, MPDZ,
ZNF250, PBRM1, RBM6, GREB1L, ZNF8, VANGL2, LRRC37A2, LRP6, MC2R, JMJD1C, RBM17P3, NR2E1, IGF2BP3, RP11-34P13.15, ROBO1, ARID1A, RP11-391J13.1, BACH2, RTL6, MTOR, CTD-2179L22.1, MAGED4B, UBE2L6, OVOL2, ATM,
ADH4, RFX3, ZNF532, GOLGA6L9, RP11-87O11.1, CENPF, ADCY6, AFAP1, HNRNPL, RP11-466H18.1, PHOX2B, PDK1, AGO1, KDM2B, IGLL3P, MAPK8, SLC17A5, TG, HLCS, OR13C1P, JOSD2, CTD-2349B8.1, SUMO2P20, GPATCH2L, CTD-2301A4.3,
ADCY10P1, GSE1, RP11-539G18.1, H3C10, SLC16A8, AC023271.1, ZNF117, PCMTD1, WASF4P, FARP1, TRIM24, ARID2, RAPGEF6, PCDHA4, UBR1, MEIS3P2, KIAA1549, CFTR, CEP192, SMARCC2, EIF4G2, PANK3, RP11-153M7.3, POLI, AC007386.3,
SVIL, CLN5, RP11-201O14.2, KIAA0586, ZNF626, HPDL, ARHGEF39, SLC35F5, JARID2, KDM6A, AFDN, AC011043.1, KMT2C, GDI2, TAS2R4, SCAND3, PTPRS, TNPO1, USP9X, CHRNB4, FIGN, CCDC14, GALR1, RP11-58A17.3, ZSWIM4,
N4BP2, ZFYVE26, TAS1R3, JTBP1, CLCN3P1, BEND4, AGMO, ZC3HAV1L, PTBP2, KDM5B, IGSF3, DENND4C, DDX6, MAGED4, LGALS12, AC011933.2, RP11-3K24.1, CTNNB1, CIAPIN1, NRAS, SLC30A2, MYO1B, KANSL1, KDM5A, DICER1,
ZMYM2, TBCD, RBM39, NEUROD4, CINP, SOX9, MFSD2A, PBX1, CTNND1, FBXO24, LRRC37A14P, MYO3B, ZNF154, CTD-3006G17.2, PPIP5K2, MYH10, RNPS1P1, NCAPD3, TGFBR1, NSD1, FAT4, XRCC5, TUBB, ITIH4, LLNLF-191C12.1,
PLPP6, UBR5, MGAT4C, INTS6, CLEC5A, BAZ2B, ZC3H12C, ACER1, PUM1, RPN2, PTPRG, RP11-206L10.2, IGSF22, CLASP1, PHIP, RP11-115A15.2, ZKSCAN8, TPR, RP11-797H7.1, CYSLTR1, RPS15AP12, ZEB1, KLHL12, ACLY, ZNF566,
FYB2, KIR3DX1, NSD3, TSSC2, TMEM236, RP11-507D14.4, MYOM3, BICD1, RP11-228M15.1, SEMA6A, RNF150, KIF4A, ERVMER34-1, DAAM1, CBX5, TET2, DEPDC4, SON, RGPD2, TIA1, XPO1, ZNF536, GMIP, LBH, UBN2,
NREP, FBXO16, KLF12, TMPRSS12, OGT, SBF2, ACTG1P17, ZNF735, TRPM7, CHRM5, SP3, UTRN, LBR, CA13, SEPTIN11, DOCK7, BUB1, IGFBPL1, CDK5RAP2, DDX17, UTY, CAND1, AF131215.1, PIKFYVE, DMRTA2

Transcription factor: ZSCAN29 (zinc finger and SCAN domain containing 29)
